Organism: Mus musculus
Source: miEAA, NPInter precursor

microRNAs (3):
mmu-mir-212, mmu-mir-200b, mmu-mir-132

microRNA set: NONMMUG030158
